# regulation of epithelial cell proliferation

Organism: Rattus norvegicus
Source: Gene Ontology annotations
Aspect: biological process
Further genes annotated only to more specific terms: 430
Evidence codes: IEA electronic annotation; IMP mutant phenotype; ISO sequence orthology; TAS traceable author statement

Any process that modulates the frequency, rate or extent of epithelial cell proliferation.

Genes annotated directly (5):
- Ednra (endothelin receptor type A): involved in, IMP PMID:12538737
- Ednrb (endothelin receptor type B): involved in, IMP PMID:12538737
- Fgfr2 (fibroblast growth factor receptor 2): acts upstream of or within, ISO | involved in, IEA
- Six1 (SIX homeobox 1): involved in, IEA; ISO
- Tgfb3 (transforming growth factor, beta 3): involved in, TAS PMID:12183510

Genes annotated directly: involved in, ISO (4):
- Prkdc (protein kinase, DNA-activated, catalytic subunit)
- Six4 (SIX homeobox 4)
- Tacstd2 (tumor-associated calcium signal transducer 2)
- Uhrf1 (ubiquitin-like with PHD and ring finger domains 1)

Genes annotated directly: acts upstream of or within, ISO (9):
Pgr, Hes1, Hey1, Hmgn1, Serpinb5, Frs2, Smad3, Notch1, Hes5

Genes annotated directly: involved in, IEA (4):
- Esr1 (estrogen receptor 1)
- Esr2 (estrogen receptor 2)
- Tnf (tumor necrosis factor)
- Smo (smoothened, frizzled class receptor)

Shown not to apply (1):
- Rab33b (RAB33B, member RAS oncogene family): involved in, ISO

Identifier: GO:0050678
Parent terms: is a regulation of cell population proliferation
Regulates: regulates epithelial cell proliferation
Child terms with annotated genes: regulation of endothelial cell proliferation (193); regulation of keratinocyte proliferation (42); regulation of mammary gland epithelial cell proliferation (19); regulation of urothelial cell proliferation (1); positive regulation of epithelial cell proliferation (246); negative regulation of epithelial cell proliferation (198); regulation of epithelial cell proliferation involved in prostate gland development (11); regulation of type B pancreatic cell proliferation (13); regulation of synoviocyte proliferation (4); regulation of sebum secreting cell proliferation (1); regulation of cholangiocyte proliferation (6); regulation of granulosa cell proliferation (1); regulation of thyroid gland epithelial cell proliferation (6); regulation of acinar cell proliferation (1); regulation of hepatocyte proliferation (24); regulation of epithelial cell proliferation involved in lung morphogenesis (10); regulation of lens epithelial cell proliferation (2)
